# basicranium

Organism: Mus musculus
Source: Alliance of Genome Resources curated wild-type expression
Aspect: anatomical structure

Genes expressed here (1):
- Dkk1 (dickkopf WNT signaling pathway inhibitor 1): (TS27, RNA in situ) PMID:16195809

Identifier: EMAPA:36829
Parent terms: part of cranium
